Organism: Sus scrofa
Source: Gene Ontology annotations
Aspect: biological process
Evidence codes: IBA biological aspect of ancestor; IEA electronic annotation

Genes annotated directly (2):
- SLC6A7 (solute carrier family 6 member 7): involved in, IBA; IEA
- SLC6A17 (solute carrier family 6 member 17): involved in, IBA

Genes annotated directly: involved in, IEA (5):
SLC1A4, SLC36A4, SLC38A2, SLC6A15, SLC6A20

GO term: proline transport
The directed movement of proline, pyrrolidine-2-carboxylic acid, into, out of or within a cell, or between cells, by means of some agent such as a transporter or pore.
Identifier: GO:0015824
Parent terms: is a neutral amino acid transport; is a L-amino acid transport
Child terms with annotated genes: L-proline transmembrane transport (1)
